Gene set: TAF1
Species: Homo sapiens
Database: Enrichr library Transcription Factor PPIs
Set type: proteins that physically interact with the named protein or belong to its complex

Genes (171):
AAT2, ACO1, ADH4, ADH7, ALG9, ALL1, APC, AR, ARL1, ARR3, ART5, ASF1A, ASF1B, ATG14, AVL9, BAX, BRMS1, BTS1, BUB1, BUB3, BUD31, CBR1, CCL1, CCNA2, CCND1,
CCNT1, CCR4, CCT4, CDC20, CDC34, CHL1, CNN1, COG7, COG8, COX10, COX19, COX5A, CREB1, CSNK2A1, CST6, CTCF, CTR9, CWC22, DBR1, DIS3, ECI1, EDF1, ELP6, EWSR1, FAT1,
FBP1, FHL1, FOS, FOXP3, GAS1, GFI1B, GTF2A1, GTF2B, GTF2E1, GTF2F1, H3-4, H3C1, H4C1, HIP1, HMGB1, HSF1, IBD2, IFRD1, IMP4, INO80, JUN, LIG4, LRG1, LRP1, LSM1,
LSM12, LSM6, LSM7, MAX, MCM3, MCM5, MCM6, MDH1, MDM2, MED1, MED26, MED4, MEN1, MLH1, MOB2, MRC1, MRI1, MRM1, MRPL17, MSH4, MSH5, MSS51, MSX1, MTM1, MTO1,
NAB2, NET1, NOP2, NUF2, NUP133, OCA2, OGG1, PARP1, PAX3, PAX6, PCM1, PEX5, PHF8, PMP2, POU5F1, PPT1, PRM2, RAD52, RANBP2, RB1, RBL1, RBL2, RELA, RFX1, RMI1,
RNR4, RPL30, RPL35A, RPL36A, RPL37A, RPL5, RPL7A, RPS3, RRS1, SAP30, SFI1, SHQ1, SIL1, SIN3A, SMARCA2, SPC25, SRP72, SSU72, SUB1, TAF10, TAF11, TAF12, TAF13, TAF15, TAF2,
TAF3, TAF4, TAF4B, TAF5, TAF6, TAF7, TAF7L, TAF8, TAF9, TAF9B, TBP, TBPL1, TGS1, TP53, UBC, UBTF, VPS41, VPS54, VPS72, WDR5, XRN1
